# Blastic plasmacytoid dendritic cell

Organism: Homo sapiens
Source: Enrichr library Rare Diseases GeneRIF Gene Lists
Set type: genes associated with a disease
Resource: https://www.ncbi.nlm.nih.gov/gene/about-generif

Genes (24):
- ALDH2 (aldehyde dehydrogenase 2 family member)
- BRAF (B-Raf proto-oncogene, serine/threonine kinase)
- BRD4 (bromodomain containing 4)
- CD274 (CD274 molecule)
- CD4 (CD4 molecule)
- CDKN1B (cyclin dependent kinase inhibitor 1B)
- CDKN2A (cyclin dependent kinase inhibitor 2A)
- CLEC4C (C-type lectin domain family 4 member C)
- HAVCR2 (hepatitis A virus cellular receptor 2)
- IL3RA (interleukin 3 receptor subunit alpha)
- LILRA4 (leukocyte immunoglobulin like receptor A4)
- MYB (MYB proto-oncogene, transcription factor)
- MYD88 (MYD88 innate immune signal transduction adaptor)
- NCAM1 (neural cell adhesion molecule 1)
- NPM1 (nucleophosmin 1)
- NR3C1 (nuclear receptor subfamily 3 group C member 1)
- PDCD1LG2 (programmed cell death 1 ligand 2)
- PECAM1 (platelet and endothelial cell adhesion molecule 1)
- SPIB (Spi-B transcription factor)
- SUPT3H (SPT3 homolog, SAGA and STAGA complex component)
- TCF4 (transcription factor 4)
- TCL1A (TCL1 family AKT coactivator A)
- TET2 (tet methylcytosine dioxygenase 2)
- TIMD4 (T cell immunoglobulin and mucin domain containing 4)
